Organism: Homo sapiens
Source: Harmonizome dataset CCLE Cell Line Gene Expression Profiles
Set type: cell line
Association: gene-cell line associations by differential expression of gene across cell lines
Measurement: gene expression by microarray

High expression (577):
GIMAP7, TRAT1, LOC100505920, NKX2-5, PDS5A, MRPL1, METAP1, COPS4, CHI3L2, CDC23, XYLB, COX18, ANAPC10, ABCE1, GIMAP1, CENPU, PLCH1, MYLK2, BMP2K, YY1, TMEM39B, U2AF2, CARMIL2, RAP1GDS1, INTS15,
NINJ2, DNAAF3, ARHGAP11A, DMC1, ZNF575, NAA15, TTTY5, ARHGAP19-SLIT1, ZNF219, MIS18A, PLK4, NUP54, SMARCAD1, CHEK1, SCN7A, LRRC70, C9, HIVEP3, PCNX4, IPO11, MSH3, FLJ16779, R3HDM1, MAGOH, TSPAN7,
SH2D1A, LEF1, DUS3L, LRRC18, LOC100507277, XCR1, ICOS, GIMAP4, RRM1, PRKCQ, IFNW1, SHQ1, ELP5, ING2, CDAN1, PHF7, HNRNPD, KIR2DL1, PRIMPOL, ZGRF1, GZMM, SCGB3A1, SPMIP4, NKAIN4, MAPK6,
CCDC171, TTLL9, KIR3DL2, XPNPEP2, LOC91450, GAR1, PHF14, GIMAP6, ICE2, LARP7, ZNF22-AS1, SEC24B, TRARG1, DBF4, TRAV22, ADAMTS10, HAUS6, CCNK, TRDC, NICN1, GDF10, UBE2D3, ULK4, TGM6, RANGRF,
PTPN2, AMPD3, RHOH, NUDT1, TAF3, NUDT6, KLHL7, PPWD1, SGO1, SMIM24, COPS7B, NBPF3, LINC01550, VASH2, HSF5, TSHR, SACM1L, PCNA, TUBGCP5, CEPT1, MUTYH, LIN54, HHIP, KBTBD12, NFATC3,
SETD1A, LOC100505501, USP38, KIR2DS4, ZNF184, TYMS, TRAPPC11, SIVA1, MYO18B, DOCK8, KNL1, SLIT1, CCR4, GIMAP8, LRP2BP, GIMAP2, GRSF1, NCR3, HNRNPLL, H4C1, H3C3, PPP1R35, CD3E, TTC27, TMEM209,
BDH2, GTSF1, PAFAH2, EIF4E, H3C8, WDR62, H3C11, SDAD1, LRCH4, INTS12, USP39, APLN, SPATA6L, IRGM, TRBC2, WDSUB1, EDC3, CPO, ELOVL5, H4C7, CD3G, LOC100505932, AIMP1, DEF6, PPM1H,
MTF2, ZC3HAV1L, CDK6, ACADM, PTEN, SPDYE1, LOC340107, LOC100130331, TTC31, SMARCA5, HHEX, H3C1, RANBP6, LOC100507250, KIF15, DMAC1, SNHG15, FAM76A, FOXO4, ALDH1A2, STAG2, EXOC6, MSI2, USP7, ARPP21,
SLC25A12, NUP160, SGO2, ZNRF1, DYNC1LI1, UFSP2, TEX35, FAM117A, ASZ1, NSL1, PWRN1, RFESD, LY6H, SLC32A1, LIG4, CBX3, CD6, ZNF836, RCHY1, CAV3, PTP4A2, MCM7, RUNX1, MMP27, SLC7A3,
ARID2, PARP16, ARL4C, SEPHS2, NRROS, ERCC8, CEP63, RFPL1, TYW1, SLA2, VPS13C, GXYLT2, ITK, RORB, UBN1, SASH3, GNG2, EXOSC9, CBLL1, COPS3, ETV6, ZNF423, PLEKHA8P1, BRF1, THAP9,
DEPDC1B, THAP6, CCDC27, THYN1, HIRA, TET1, LINC02878, SIGLEC6, CASTOR1, ZIK1, DCLRE1B, MPHOSPH10, PAQR3, GPR171, VIPR2, UBE2F, CASP6, ZNF26, ZBED3, MRPS18C, GRM1, NRF1, PRR14, ABHD18, TFDP2,
ZNF777, LY6G5C, MGC27345, CD7, DTL, CCDC15, ASPRV1, CDCA7, SLC39A3, MAPK14, OTUD4, YBX2, HESX1, ERG, SMARCD1, MCM6, CRTAM, UBE2Q2, ANP32CP, ADH5, PCBP1-AS1, SMAP1, NBAS, USP15, NKD2,
NR2C1, SKA3, LOC100507600, EDC4, KIAA0586, ATXN2L, GRAP2, RAD18, KCNH2, LOC100506470, LSM5, ARFGAP3, DNTT, ZNF22, DAND5, CCAR1, LZTFL1, ATPAF1, SERPINA12, TCHP, C2CD3, CD5, FIP1L1, SPEN-AS1, CENPC,
CD3D, B4GALNT4, CTCF, SDHAF3, EVL, RPGR, GCSAML, TRA2B, AFG2A, PVRIG, LCP2, CASP3, NXF1, TRAPPC13, SPNS3, LOC100506354, DCAF1, PPAN, CHRNA9, CD28, RASGRP1, LOC100505774, NOAZFP, ZNF273, CHD1,
ZSCAN32, CCNA2, CHUK, BPESC1, PAG1, MTCP1, CTU2, MSH2, C19orf81, CHERP, ACAP1, TMEM266, CDPF1, ZAP70, GRK3, BUB1, DOHH, PIGY, FLT4, PPP4R2, GTF2I, ESYT2, ZNF775, STAM, RBM22,
SON, LOC100507634, ZNF689, ZNF598, DCLK3, ENOPH1, CCDC163, DVL2, FARSA, NSMCE4A, DNMT3A, SNAPC3, CHCHD3, SF3A1, MED12L, BRAP, RAD21-AS1, CMPK2, CD1E, LOC100130503, IFNA10, PDZD9, FAM124B, PMS2P1, CTSW,
FAF1, CTNNBL1, DMRTC2, LOC100505635, LUC7L2, PDE6G, RSAD2, PDCD7, MON1A, ZBTB16, ADGRE3, GPR61, ADGRF3, TCERG1, KATNB1, ZNF254, H3C2, KIF25-AS1, SELENOF, CNOT6, POLR3B, ZEB1-AS1, ROCK1, HENMT1, NTN3,
GPR32, WNT9B, PRKAB1, ZCCHC10, MPLKIP, INTS14, SMU1, ZNF92, TRIM24, MYO1G, SAXO6, BATF3, ERICH6, NUP107, ING3, NIF3L1, GFRA3, POU1F1, LEO1, ATF7, STAT5A, OGN, ZBED4, MTO1, OOEP,
ANGPTL6, LOC285095, ZNF174, DCP1A, LCK, C20orf96, FAM117B, ZNF519, LOC648987, BTBD8, GNPTAB, COPG2, DAB1, SRPK2, TOX, PRPF40A, CEBPE, FAM221B, HAT1, TIA1, TESPA1, TSPYL3, BCL11B, CCDC138, N4BP2,
RTCB, ANAPC15, LCT, SF3B1, VPS50, CMAHP, NCAPH, GCM1, CCDC66, USP29, NSUN5, ZNF382, KLLN, GTF3C3, SAMD13, DOCK2, CDC45, TRIM46, ZNF852, EXOG, ZNF521, VAV1, MCM10, CREB1, HNRNPDL,
RAD51, SELL, FRMD7, RAD54L, HELQ, SPEM2, ITGA4, SEPTIN6, MCM5, TLE3, EXOSC1, SAP130, PUS10, APOL4, ZNF107, HEMGN, POLD2, ZSCAN23, NR2C2, NARS2, DBIL5P, CNOT2, RGS18, NUP43, IFT56,
H2BC3, PRR32, EIF2D, FBXL19, CASP2, MCM2, TMIGD2, H4C2, RINT1, AGK, IMMP1L, LOC645188, ASB8, ENO1-AS1, SLX4IP, NCK1, RGL4, CHST11, ADA, ACSF3, LINC02693, CNTROB, IL32, METTL14, UBB,
RSBN1L, NLRC3, RNF168, FBXO33, HP, CENPA, LINC02716, GTF2B, BRD7P3, EPM2A, APOBEC2, LHX5, KIF11, CDKN2AIP, NDUFS3, ZBTB8A, ZNF134, ABCB10, XRCC2, CD1A, KIN, ATP5IF1, TADA2A, MAPKAPK5-AS1, TBC1D10A,
KHDC1, CFAP47

Low expression (262):
UCK1, SLC35B3, LYST, PLOD1, SWI5, FBXW7, MAGEC3, USP3, SEMA4C, MIIP, REEP5, COX6A2, UBAC1, DENND1A, RNF19A, BLVRB, ALDH3A2, TBC1D9B, VPS37C, FEM1C, HDDC2, SBF2, ADAM9, TRMT11, SAMHD1,
GOLGA2, KLHL2, CRAT, COMMD6, LOC81691, GPD1L, TADA2B, ECPAS, DYNLT1, USP31, EHD4, ARFIP1, MTERF2, PRPF40B, TRAK1, B3GALNT2, SLC9D1, AOPEP, PGM3, SMIM14, SLC25A4, RALB, CD300LF, TXN, TRIM32,
ZNF35, TTC14, MRFAP1, IFT172, PHPT1, PRAG1, AKAP11, CSNK1G3, TRIM44, UGCG, KRTAP4-5, UGGT2, UGDH, FLJ37201, RGS8, TMED7, ASAH1, UBL3, DCUN1D3, MYLK4, WIPI1, PDLIM1, ASAP2, ALG2, DTD1,
HABP4, DSTYK, HS1BP3, SMURF2, SPATA20, HSD17B4, RRH, TMEM62, CHST12, SLC44A1, ZFAND5, ACSL1, SNX30, CDK19, IL6ST, GGA2, RAB3GAP1, LOC100506870, SEPTIN11, BMPR2, C11orf24, HIVEP1, FNDC3B, C1GALT1C1, PSMD5,
CCDC50, LRCH1, CLOCK, PEX7, SLC23A3, KIF2B, MAN2B2, PTPN18, KICS2, MGAT4B, DCSTAMP, SLC7A9, CTTN, KIAA1191, RNF130, USP53, PYCR1, SRCIN1, PDE8A, MAP3K5, DUSP13B, CAST, RSPH3, LOC100506082, CPEB4,
TMEM250, AGTRAP, PPFIBP1, ARHGEF12, PRRC2B, SLC39A14, PLD5, SKAP2, CD55, SCARB2, ELOVL6, PAQR7, PTPDC1, MTERF1, MORC1, AADAT, STX7, DDAH1, SPAG1, FAF2, SPA17, SRD5A1, RDH8, CDC50A, ITGAV,
RRAS, NFIL3, CDYL, CDC14C, AP3B2, PRCP, SMAD7, DKK2, MOB3C, IFNGR2, SPOPL, TMEM117, NAXD, KLF10, TUBB4B, BCL2L2, LYN, SERPINB3, BICRA, NEK6, ZNF652, ZSWIM5, CTTNBP2NL, SPTLC1, GALNT8,
MPP4, MORF4L2, PRKAG2, APBB2, PYY, ZCCHC14, RIDA, RWDD2A, TBC1D12, OSBPL1A, TMTC3, SQSTM1, OTUB2, CNKSR3, STX12, IPPK, CST3, KCTD15, TNIP2, UEVLD, RABGAP1, CAMSAP2, ZBTB43, JUN, SH3RF1,
ABHD4, MAN1B1, GOLGA1, CAMK2D, MRAP2, SNX9, RAB14, BCL9L, CHCHD5, ACTR1B, PRKAR1A, SLC22A5, LOC339874, KIAA0513, STK38L, FBXL4, DENND5A, ARFIP2, SERPINH1, ZBTB38, CTSE, LMNA, COL4A6, LAMC1, TANGO2,
TDRD7, GALNT11, TMEM192, FOXG1, NTPCR, RTL9, ELL2, CEMIP2, CANX, ERVK13-1, OSR2, ACER3, HINT1, FAM91A1, THAP10, WDR35, ARHGAP32, PJA1, LOC100507140, IL17RC, BOD1, CACNG6, NDFIP2, SGSH, OSER1,
PCDHA3, OLIG1, TNFRSF10B, MBNL2, ENTPD3, NUDT16, GABRB1, LINC00307, MYLIP, HECTD2, INSRR, SMIM15

Set: PEER
Human T cell leukemia; established from the peripheral blood of a 4-year-old girl with T cell acute lymphoblastic leukemia (T-ALL) in second relapse in 1977; cell lines BE-13 (DSM ACC 396) and PEER show identical DNA fingerprints and hence share common origin, presumably due to cross-ontamination; however, their diploid and tetraploid karyotypes indicative of earlier and later passage numbers, respectively, suggest that BE-13 is derived from PEER, rather than vice-versa. (BRENDA Tissue and Enzyme Source Ontology, BTO_0001959)
